Organism: Homo sapiens
Source: ChEA3, Enrichr query co-occurrence library
Content: the 300 genes that most often appear with the factor in gene lists submitted for enrichment analysis

Co-occurring genes (296):
SOX2, SOX11, PAX6, NR2F1, SOX9, POU3F3, MEIS2, NR2F2, SOX5, FZD9, BHLHE40, NTRK2, ZIC1, LPAR1, DPYSL2, PROX1, NFIA, ID4, NFIB, DACH1, EGR1, LEF1, FOS, EPHA4, ZEB2,
ONECUT2, PTPRZ1, LHX2, ELAVL2, CACNA1A, NR4A2, NCOA3, INSM1, MEF2C, LRIG1, DDR2, ASCL1, CADM1, CXCR4, MEIS1, CHD6, SATB2, FOXG1, CDH2, PCDH10, POU3F1, PBX1, NPPC, EFNB2, EPHA3,
SOX4, EBF1, AURKB, EFNA5, MYCN, PAX3, METAP2, BCL11A, EDNRB, MAFB, CDH19, JUN, TCF7L2, SOX1, GRIK3, KIF5C, GAP43, EPHA7, NCAM1, ZIC2, ROBO2, NEFL, MAP1B, PTN, GPM6A,
NEUROD1, PCDH7, PLPPR3, MN1, RFX4, RORA, EGR2, OTX1, SNAP25, SOX6, SPOCK1, NELL2, RUNX1T1, SYT1, CCND2, RORB, DLX1, DCX, IGFBP5, TOX, CDH11, SALL1, ENC1, LHFPL3, PCDH9,
FABP7, SOX21, MSX1, NR2E1, PXDN, NRN1, POU4F1, SEMA6A, BHLHE22, GRIK5, FOXP2, MYB, NRCAM, GAD1, NPAS3, WNT5A, SLC1A2, ZFHX4, MAF, TFAP2A, MRTFA, DNER, RELN, EPHA5, MYC,
EMX2, CCN2, ERBB4, PCDHA@, ZFHX3, PCDH17, NRXN1, HHAT, SEMA3A, SLIT2, SFRP1, SLC35F1, DUSP6, RGMA, ID2, PPARGC1A, NFIX, NCALD, NLGN1, CRMP1, FOXC1, DLX2, DCLK1, RTN1, ETV1,
GLI3, VCAN, NEUROG2, PCDH8, PLXNA2, PRDM16, ROBO1, SATB1, ADGRL2, EN2, CXXC4, KCNMA1, SERPINB8, FZD1, IRX3, TUBB2B, CHEK2, DLL1, SEMA6D, TRIM9, ISL1, LYPD1, GATA3, PRRX1, MECOM,
KLF4, DLEC1, IGFBP3, TRIB2, GLI2, PIK3R1, VIM, CTNND2, CNTNAP2, FOXA1, CDH6, PLPP3, FGFR1, HEY1, CELSR1, RBFOX1, BCL2, TENM4, TEAD1, EGR3, LHX9, GAS1, NEFM, FMN2, FAT3,
NPTX2, CADPS2, ZBTB16, NRG1, DCC, ZEB1, EPHB1, OTX2, EBF2, NR4A3, MAPT, PREX1, STMN2, FLRT2, LSAMP, SLITRK5, CDK6, EBF3, TAGLN3, SALL3, BDNF, TXNIP, EGFR, NPTX1, INA,
PTP4A3, SPRY2, TLE4, SMAD3, HEY2, SULF1, SERPINE2, CDH4, PRDM1, BCL11B, TGFB2, NRP1, TBX2, DDX11, PEG10, NRXN3, GFRA1, ESRRG, MMP16, PTPRD, CCND1, SYT4, HMGA2, TFAP2C, HOOK2,
LGALSL, CDKN1A, RND3, BMPR1B, HOOK1, FEZF2, NCAN, FGFR3, VGF, TTYH1, PKNOX2, EYA1, PITX2, ITGB8, OLIG2, BMP7, PDZRN3, ST8SIA2, RPRM, TOX3, NOL4, SLIT3, IGFBP2, EN1, NEGR1,
ARNT2, SGK1, MARCKS, PDE10A, ID3, NOVA1, IRX5, LHX1, NGFR, GBX2, FST, ID1, TNC, GPM6B, TFAP2B, DPYSL5, EOMES, MDGA2, WNT7B, SNCA, THBS1

Transcription factor: POU3F2 (POU class 3 homeobox 2)
